Curated Gene Ontology annotations of one organism
Evidence codes: ISS sequence or structural similarity

extracellular region (cellular component, GO:0005576)
- B3EWJ6 (Allatostatin-C2): located in, ISS
- B3EWJ9 (FMRFamide-like neuropeptide PDNFMRF-amide): located in, ISS
- B3EWM1 (Corazonin): located in, ISS
- B3EWK0 (FMRFamide-like neuropeptide GGNDFMRF-amide): located in, ISS
- B3EWK1 (FMRFamide-like neuropeptide PGQDFMRF-amide): located in, ISS
- B3EWM6 (Tachykinin-related peptide GLGNNAFLGVR-amide): located in, ISS
- B3EWL1 (CAPA-Pyrokinin): located in, ISS
- B3EWJ8 (FMRFamide-like neuropeptide GQDFMRF-amide): located in, ISS
- B3EWK3 (FMRFamide-like neuropeptide TPGQDFMRF-amide): located in, ISS
- B3EWL5 (HUG-Pyrokinin): located in, ISS
- B3EWL4 (CAPA-Periviscerokinin-2): located in, ISS
- B3EWM9 (APK peptide): located in, ISS
- B3EWJ7 (FMRFamide-like neuropeptide GDNFMRF-amide): located in, ISS
- B3EWI2 (Allatostatin-A1): located in, ISS
- B3EWM5 (Tachykinin-related peptide TPTAFYGVR-amide): located in, ISS
- B3EWL3 (CAPA-Periviscerokinin-1): located in, ISS
- B3EWM3 (Sulfakinin): located in, ISS
- B3EWL0 (Leucokinin-like peptide): located in, ISS
- B3EWJ4 (Allatostatin-A3): located in, ISS
- B3EWK8 (FMRFamide-like neuropeptide SAQGQDFMRF-amide): located in, ISS
- B3EWH1 (SIFamide-related peptide): located in, ISS
- B3EWK4 (FMRFamide-like neuropeptide SAPGQDFMRF-amide): located in, ISS
- B3EWL9 (Myosuppressin): located in, ISS
- B3EWJ5 (Allatostatin-C1): located in, ISS
- B3EWL7 (Short neuropeptide F-1): located in, ISS
- B3EWM7 (Adipokinetic hormone): located in, ISS
- B3EWJ3 (Allatostatin-A2): located in, ISS
- B3EWK5 (FMRFamide-like neuropeptide LPEQDFMRF-amide): located in, ISS
- B3EWL8 (Allatostatin-A4): located in, ISS
- B3EWK2 (FMRFamide-like neuropeptide APGQDFMRF-amide): located in, ISS

Organism: Delia radicum
